ARID1A (AT-rich interaction domain 1A)
Homo sapiens, TransmiR v3, ChIP-seq

Level 1: binding at a predicted promoter (234):
hsa-let-7a-3, hsa-let-7b, hsa-let-7c, hsa-mir-10393, hsa-mir-10394, hsa-mir-10396a, hsa-mir-10396b, hsa-mir-10400, hsa-mir-10401, hsa-mir-10522, hsa-mir-11401, hsa-mir-1179, hsa-mir-1184-1, hsa-mir-12118, hsa-mir-12122, hsa-mir-12128, hsa-mir-12130, hsa-mir-12132, hsa-mir-12136, hsa-mir-1227, hsa-mir-1243, hsa-mir-1255b-2, hsa-mir-125b-2, hsa-mir-1263, hsa-mir-1284,
hsa-mir-1293, hsa-mir-1302-10, hsa-mir-1302-2, hsa-mir-1302-3, hsa-mir-1469, hsa-mir-153-2, hsa-mir-181a-1, hsa-mir-181a-2, hsa-mir-181b-1, hsa-mir-181b-2, hsa-mir-203b, hsa-mir-2355, hsa-mir-28, hsa-mir-296, hsa-mir-298, hsa-mir-30a, hsa-mir-3124, hsa-mir-3128, hsa-mir-3132, hsa-mir-3134, hsa-mir-3137, hsa-mir-3150a, hsa-mir-3150b, hsa-mir-3151, hsa-mir-3159,
hsa-mir-3184, hsa-mir-3193, hsa-mir-3196, hsa-mir-320b-1, hsa-mir-335, hsa-mir-339, hsa-mir-345, hsa-mir-34a, hsa-mir-3605, hsa-mir-3614, hsa-mir-3619, hsa-mir-3620, hsa-mir-3621, hsa-mir-3622b, hsa-mir-3648-1, hsa-mir-3648-2, hsa-mir-3650, hsa-mir-3657, hsa-mir-3661, hsa-mir-3664, hsa-mir-3677, hsa-mir-3678, hsa-mir-378h, hsa-mir-3913-1, hsa-mir-3913-2,
hsa-mir-3922, hsa-mir-3926-2, hsa-mir-3927, hsa-mir-3936, hsa-mir-4252, hsa-mir-4256, hsa-mir-4292, hsa-mir-4296, hsa-mir-4298, hsa-mir-4309, hsa-mir-4310, hsa-mir-4328, hsa-mir-4420, hsa-mir-4429, hsa-mir-4434, hsa-mir-4444-1, hsa-mir-4452, hsa-mir-4453, hsa-mir-4460, hsa-mir-4462, hsa-mir-4465, hsa-mir-4469, hsa-mir-4472-2, hsa-mir-4477a, hsa-mir-4492,
hsa-mir-4505, hsa-mir-4513, hsa-mir-4519, hsa-mir-4522, hsa-mir-4530, hsa-mir-4648, hsa-mir-4657, hsa-mir-4660, hsa-mir-4665, hsa-mir-4668, hsa-mir-4669, hsa-mir-4672, hsa-mir-4686, hsa-mir-4691, hsa-mir-4692, hsa-mir-4708, hsa-mir-4710, hsa-mir-4712, hsa-mir-4737, hsa-mir-4739, hsa-mir-4742, hsa-mir-4750, hsa-mir-4753, hsa-mir-4754, hsa-mir-4755,
hsa-mir-4757, hsa-mir-4761, hsa-mir-4763, hsa-mir-4776-2, hsa-mir-4782, hsa-mir-4784, hsa-mir-4802, hsa-mir-486-1, hsa-mir-5002, hsa-mir-5009, hsa-mir-5087, hsa-mir-5093, hsa-mir-5094, hsa-mir-5186, hsa-mir-5188, hsa-mir-548ap, hsa-mir-548aq, hsa-mir-548au, hsa-mir-548c, hsa-mir-548e, hsa-mir-548o, hsa-mir-548z, hsa-mir-559, hsa-mir-563, hsa-mir-5684,
hsa-mir-5690, hsa-mir-5693, hsa-mir-5694, hsa-mir-5696, hsa-mir-5705, hsa-mir-5707, hsa-mir-571, hsa-mir-582, hsa-mir-584, hsa-mir-586, hsa-mir-587, hsa-mir-593, hsa-mir-595, hsa-mir-597, hsa-mir-603, hsa-mir-6073, hsa-mir-6076, hsa-mir-6083, hsa-mir-612, hsa-mir-6124, hsa-mir-6129, hsa-mir-6132, hsa-mir-615, hsa-mir-621, hsa-mir-623,
hsa-mir-629, hsa-mir-632, hsa-mir-634, hsa-mir-644a, hsa-mir-646, hsa-mir-649, hsa-mir-6516, hsa-mir-6529, hsa-mir-661, hsa-mir-671, hsa-mir-6724-1, hsa-mir-6724-2, hsa-mir-6724-3, hsa-mir-6724-4, hsa-mir-6730, hsa-mir-6736, hsa-mir-6737, hsa-mir-6738, hsa-mir-6743, hsa-mir-6761, hsa-mir-6762, hsa-mir-6763, hsa-mir-6772, hsa-mir-6773, hsa-mir-6775,
hsa-mir-6782, hsa-mir-6789, hsa-mir-6815, hsa-mir-6829, hsa-mir-6843, hsa-mir-6863, hsa-mir-6886, hsa-mir-6887, hsa-mir-6889, hsa-mir-6891, hsa-mir-7-2, hsa-mir-7107, hsa-mir-711, hsa-mir-7111, hsa-mir-7112, hsa-mir-7113, hsa-mir-7845, hsa-mir-7847, hsa-mir-7850, hsa-mir-7973-2, hsa-mir-8075, hsa-mir-8078, hsa-mir-8082, hsa-mir-8085, hsa-mir-8086,
hsa-mir-8089, hsa-mir-9-3, hsa-mir-940, hsa-mir-9898, hsa-mir-9902-1, hsa-mir-9902-2, hsa-mir-9903, hsa-mir-9986, hsa-mir-99a

Level 2: binding at a promoter supported by high-throughput data (167):
hsa-mir-4307, hsa-mir-6871, hsa-mir-454, hsa-mir-3116-1, hsa-mir-6741, hsa-mir-6515, hsa-mir-7-1, hsa-mir-6723, hsa-mir-1913, hsa-mir-4749, hsa-mir-4999, hsa-mir-3115, hsa-mir-5692b, hsa-mir-3942, hsa-mir-3139, hsa-mir-30e, hsa-mir-4738, hsa-mir-4485, hsa-mir-550a-2, hsa-mir-5189, hsa-mir-6832, hsa-mir-6747, hsa-mir-616, hsa-mir-7106, hsa-mir-6826,
hsa-mir-4512, hsa-mir-1282, hsa-mir-6760, hsa-mir-320a, hsa-mir-6807, hsa-mir-301a, hsa-mir-30d, hsa-mir-5585, hsa-mir-550a-1, hsa-mir-3618, hsa-mir-6751, hsa-mir-3164, hsa-mir-1248, hsa-mir-30c-1, hsa-mir-4730, hsa-mir-5089, hsa-mir-186, hsa-mir-1909, hsa-mir-6780a, hsa-mir-6892, hsa-mir-6801, hsa-mir-4722, hsa-mir-1306, hsa-mir-196a-1, hsa-mir-5091,
hsa-mir-6804, hsa-mir-2909, hsa-mir-1254-1, hsa-mir-6838, hsa-mir-643, hsa-mir-26a-2, hsa-mir-1304, hsa-mir-3140, hsa-mir-4458, hsa-mir-3912, hsa-mir-636, hsa-mir-635, hsa-mir-943, hsa-mir-3064, hsa-mir-3130-2, hsa-mir-3133, hsa-mir-6859-1, hsa-let-7f-1, hsa-mir-5001, hsa-mir-4523, hsa-mir-4506, hsa-mir-378d-2, hsa-let-7i, hsa-mir-630, hsa-mir-6759,
hsa-mir-1273c, hsa-mir-4706, hsa-mir-99b, hsa-mir-6728, hsa-mir-558, hsa-mir-5047, hsa-mir-1290, hsa-mir-548at, hsa-mir-761, hsa-mir-6787, hsa-mir-4435-1, hsa-mir-4795, hsa-mir-614, hsa-mir-2110, hsa-mir-4728, hsa-mir-548aw, hsa-mir-6803, hsa-mir-6844, hsa-mir-30b, hsa-mir-4644, hsa-mir-4756, hsa-let-7d, hsa-mir-7705, hsa-mir-4723, hsa-mir-4449,
hsa-mir-641, hsa-mir-4457, hsa-mir-574, hsa-mir-4781, hsa-mir-4771-2, hsa-mir-6501, hsa-mir-1343, hsa-mir-4315-1, hsa-mir-4259, hsa-mir-5010, hsa-mir-6755, hsa-mir-4745, hsa-mir-4498, hsa-mir-4741, hsa-mir-4695, hsa-mir-6802, hsa-mir-3136, hsa-mir-21, hsa-mir-4435-2, hsa-mir-6797, hsa-mir-548d-1, hsa-mir-554, hsa-mir-4482, hsa-mir-1278, hsa-mir-8072,
hsa-let-7a-1, hsa-mir-96, hsa-mir-5088, hsa-mir-4733, hsa-mir-6848, hsa-mir-1266, hsa-mir-6827, hsa-mir-6884, hsa-mir-6727, hsa-mir-7851, hsa-mir-148b, hsa-mir-135b, hsa-mir-3153, hsa-mir-6780b, hsa-mir-6769b, hsa-mir-4422, hsa-mir-182, hsa-mir-3941, hsa-mir-6859-3, hsa-mir-589, hsa-mir-4727, hsa-mir-203a, hsa-mir-1303, hsa-let-7e, hsa-mir-6818,
hsa-mir-423, hsa-mir-3916, hsa-mir-4779, hsa-mir-5697, hsa-mir-7974, hsa-mir-4436b-1, hsa-mir-6799, hsa-mir-5702, hsa-mir-598, hsa-mir-6781, hsa-mir-125a, hsa-mir-555, hsa-mir-6866, hsa-mir-183, hsa-mir-1289-1, hsa-mir-92b, hsa-mir-611
